bleb assembly
Rattus norvegicus, Gene Ontology annotations

The assembly of a bleb, a cell extension caused by localized decoupling of the cytoskeleton from the plasma membrane and characterized by rapid formation, rounded shape, and scarcity of organelles within the protrusion. Plasma membrane blebbing occurs during apoptosis and other cellular processes, including cell locomotion, cell division, and as a result of physical or chemical stresses.

Identifier: GO:0032060
Synonyms: cell blebbing; plasma membrane bleb assembly; plasma membrane blebbing
Parent terms: is a plasma membrane bounded cell projection assembly
Aspect: biological process
Evidence codes: IDA direct assay; IEA electronic annotation; ISO sequence orthology; ISS sequence or structural similarity

Genes annotated directly (3):
- Emp1 (epithelial membrane protein 1): involved in, ISO
- Emp2 (epithelial membrane protein 2): involved in, ISS; ISO
- P2rx7 (purinergic receptor P2X 7): acts upstream of or within, ISO | involved in, IDA PMID:12857854; IEA; ISO

Genes annotated directly: involved in, IEA; ISO (4):
Ano6, Emp3, Mylk, Pmp22

Genes annotated directly: acts upstream of or within, ISO (4):
Lpar1, Lpar3, Prdx6, Rock1
